Organism: Homo sapiens
Source: Harmonizome dataset DisGeNET Gene-Phenotype Associations
Set type: phenotype
Association: gene-phenotype associations curated from genetic association studies
Measurement: genetic association by data aggregation from genome-wide association and other genetic association studies

Genes (30):
- AGPAT2 (1-acylglycerol-3-phosphate O-acyltransferase 2)
- AIP (AHR interacting HSP90 co-chaperone)
- B3GLCT (beta 3-glucosyltransferase)
- BBS1 (Bardet-Biedl syndrome 1)
- BMPR1B (bone morphogenetic protein receptor type 1B)
- BSCL2 (BSCL2 lipid droplet biogenesis associated, seipin)
- CAV1 (caveolin 1)
- CAVIN1 (caveolae associated protein 1)
- CCDC28B (coiled-coil domain containing 28B)
- DYM (dymeclin)
- EED (embryonic ectoderm development)
- EZH2 (enhancer of zeste 2 polycomb repressive complex 2 subunit)
- FGD1 (FYVE, RhoGEF and PH domain containing 1)
- FGFR1 (fibroblast growth factor receptor 1)
- FOS (Fos proto-oncogene, AP-1 transcription factor subunit)
- GDF6 (growth differentiation factor 6)
- GPC3 (glypican 3)
- GPC4 (glypican 4)
- GPR101 (G protein-coupled receptor 101)
- LMBR1 (limb development membrane protein 1)
- MASP1 (MBL associated serine protease 1)
- NLRP3 (NLR family pyrin domain containing 3)
- NSD1 (nuclear receptor binding SET domain protein 1)
- PHF6 (PHD finger protein 6)
- PHGDH (phosphoglycerate dehydrogenase)
- PPARG (peroxisome proliferator activated receptor gamma)
- PSAT1 (phosphoserine aminotransferase 1)
- PTH1R (parathyroid hormone 1 receptor)
- SUZ12 (SUZ12 polycomb repressive complex 2 subunit)
- TBL1XR1 (TBL1X/Y related 1)

Gene list: Broad Foot
A foot for which the measured width is above the 95th centile for age; or, a foot that appears disproportionately wide for its length. (Human Phenotype Ontology, HP_0001769)
Link: https://www.disgenet.org/browser/0/1/0/C1866241
